Organism: Gallus gallus
Source: Gene Ontology annotations
Aspect: molecular function
Evidence codes: IEA electronic annotation; ISS sequence or structural similarity

Genes annotated directly (1):
- ACE (angiotensin I converting enzyme): enables, ISS

Genes annotated directly: enables, IEA (7):
ADAM10, ADAM17, CNDP1, CNDP2, CPQ, DPEP1, DPEP2

GO term: metallodipeptidase activity
Catalysis of the hydrolysis of a dipeptide by a mechanism in which water acts as a nucleophile, one or two metal ions hold the water molecule in place, and charged amino acid side chains are ligands for the metal ions.
Identifier: GO:0070573
Synonyms: metallo-exo-dipeptidase activity; metalloexodipeptidase activity
Parent terms: is a metalloexopeptidase activity; is a dipeptidase activity
